GO term: protein folding in endoplasmic reticulum
Species: Caenorhabditis elegans
Database: Gene Ontology annotations
Description: A protein folding process that takes place in the endoplasmic reticulum (ER). Secreted, plasma membrane and organelle proteins are folded in the ER, assisted by chaperones and foldases (protein disulphide isomerases), and additional factors required for optimal folding (ATP, Ca2+ and an oxidizing environment to allow disulfide bond formation).
Identifier: GO:0034975
Synonyms: oxidative protein folding; protein folding in ER
Parent terms: is a protein folding
Aspect: biological process
Evidence codes: IBA biological aspect of ancestor; IEA electronic annotation; IMP mutant phenotype

Genes annotated directly (4):
- dnj-27 (DnaJ homolog subfamily C member 10;Thioredoxin domain-containing protein): involved in, IEA
- dnj-28 (J domain-containing protein): involved in, IBA
- dnj-7 (J domain-containing protein): involved in, IBA
- ero-1 (Endoplasmic oxidoreductin;Endoplasmic reticulum oxidoreductin-1): involved in, IMP PMID:12667446; IEA; IBA
